# Other dyspnea

Organism: Homo sapiens
Source: Enrichr library PheWeb 2019
Set type: genes mapped to variants associated with a trait
Resource: http://pheweb.sph.umich.edu/

Genes (28):
IWS1, RNF144A, SYT13, IL1R1, OXR1, ARHGEF28, ACTN1, BACE2, MARCHF10, DRC11, CCNY, PTPN13, CCDC40, WWOX, DTWD1, ARHGAP12, IFTAP, CTNNA2, HLA-DRB1, EIF4A3, MYO7B, HLA-DQA1, CAMK1G, HMGA2, ALOX15,
GAA, CARD14, PLXNA2
